Activated tissue resident memory CD8+ T cell, Airway
Homo sapiens, CellMarker 2.0

Papers: Longitudinal profiling of respiratory and systemic immune responses reveals myeloid cell-driven lung inflammation in severe COVID-19. Immunity 2021 (PMID 33765436)
Tissue: Airway
Condition: normal

Marker genes (7):
- CD69 (CD69 molecule): experiment (PMID 33765436)
- CD8A (CD8 subunit alpha): reported as CD8; experiment (PMID 33765436)
- CXCR5 (C-X-C motif chemokine receptor 5): experiment (PMID 33765436)
- FAS (Fas cell surface death receptor): reported as CD95; experiment (PMID 33765436)
- FCGR3A (Fc gamma receptor IIIa): reported as CD16; experiment (PMID 33765436)
- HLA-DR: experiment (PMID 33765436)
- ITGAE (integrin subunit alpha E): reported as CD103; experiment (PMID 33765436)
